Organism: Homo sapiens
Source: miEAA, GO Annotations indirect mature

microRNAs (140):
- hsa-miR-412-3p
- hsa-miR-7154-3p
- hsa-miR-1237-5p
- hsa-miR-509-3-5p
- hsa-miR-484
- hsa-miR-3148
- hsa-miR-6889-5p
- hsa-miR-124-3p
- hsa-miR-4533
- hsa-miR-4693-3p
- hsa-miR-4697-5p
- hsa-miR-608
- hsa-miR-3662
- hsa-miR-1321
- hsa-miR-7111-5p
- hsa-miR-6838-3p
- hsa-miR-30c-5p
- hsa-miR-6848-5p
- hsa-miR-499b-3p
- hsa-miR-2278
- hsa-miR-3664-3p
- hsa-miR-6785-5p
- hsa-miR-193b-3p
- hsa-miR-516a-5p
- hsa-miR-6818-5p
- hsa-miR-5681a
- hsa-miR-1275
- hsa-miR-93-3p
- hsa-miR-224-5p
- hsa-miR-486-3p
- hsa-miR-4749-5p
- hsa-miR-1207-5p
- hsa-miR-4651
- hsa-miR-1343-3p
- hsa-miR-6742-3p
- hsa-miR-6825-5p
- hsa-miR-5010-5p
- hsa-miR-4468
- hsa-miR-21-5p
- hsa-miR-6867-5p
- hsa-miR-30a-3p
- hsa-miR-6876-5p
- hsa-miR-6756-5p
- hsa-miR-6771-3p
- hsa-miR-6783-3p
- hsa-miR-6846-5p
- hsa-miR-3141
- hsa-miR-637
- hsa-miR-122-5p
- hsa-miR-509-5p
- hsa-miR-766-5p
- hsa-miR-574-5p
- hsa-miR-4706
- hsa-miR-6721-5p
- hsa-miR-1245b-3p
- hsa-miR-3116
- hsa-miR-7156-3p
- hsa-miR-939-3p
- hsa-miR-6722-3p
- hsa-miR-5192
- hsa-miR-301a-3p
- hsa-miR-6787-5p
- hsa-miR-6124
- hsa-miR-16-5p
- hsa-miR-6738-5p
- hsa-miR-1-3p
- hsa-miR-7110-5p
- hsa-miR-6883-5p
- hsa-miR-4488
- hsa-miR-203a-3p
- hsa-miR-1266-5p
- hsa-miR-5698
- hsa-miR-625-5p
- hsa-miR-6849-3p
- hsa-miR-375-3p
- hsa-miR-4428
- hsa-miR-149-3p
- hsa-miR-6766-5p
- hsa-miR-3646
- hsa-miR-665
- hsa-miR-1909-3p
- hsa-miR-5007-5p
- hsa-miR-3179
- hsa-miR-378a-5p
- hsa-miR-4756-5p
- hsa-miR-6852-5p
- hsa-miR-320a-3p
- hsa-miR-5197-3p
- hsa-miR-875-3p
- hsa-miR-1225-3p
- hsa-miR-6870-5p
- hsa-miR-6894-5p
- hsa-miR-6782-5p
- hsa-miR-4723-5p
- hsa-miR-6732-5p
- hsa-miR-4525
- hsa-miR-1910-5p
- hsa-miR-4472
- hsa-miR-4739
- hsa-miR-9-5p
- hsa-miR-6716-3p
- hsa-miR-5002-3p
- hsa-miR-193a-3p
- hsa-miR-4476
- hsa-miR-4252
- hsa-miR-765
- hsa-miR-6878-5p
- hsa-miR-1184
- hsa-miR-3175
- hsa-miR-1252-3p
- hsa-miR-663a
- hsa-miR-1253
- hsa-miR-377-3p
- hsa-miR-4534
- hsa-miR-6731-5p
- hsa-miR-1914-3p
- hsa-miR-1908-5p
- hsa-miR-499a-3p
- hsa-miR-92a-2-5p
- hsa-miR-7847-3p
- hsa-miR-4763-3p
- hsa-miR-148a-5p
- hsa-miR-29a-3p
- hsa-miR-342-3p
- hsa-miR-6777-5p
- hsa-miR-6752-5p
- hsa-miR-4447
- hsa-miR-8085
- hsa-miR-4779
- hsa-miR-4518
- hsa-miR-4418
- hsa-miR-216a-5p
- hsa-miR-5194
- hsa-miR-4665-5p
- hsa-miR-423-3p
- hsa-miR-149-5p
- hsa-miR-6842-5p
- hsa-miR-30b-5p
- hsa-miR-6783-5p
- hsa-miR-4728-5p

microRNA set: complement component C1q complex binding (GO:0001849)
